Compounds and their targets, Probes & Drugs
Organism: Homo sapiens

PD228996: MAPT (biochemical pActivity 6.07)
PD231762: MAPT (biochemical pActivity 6.1)
PD230010: MAPT (biochemical pActivity 6.1); TP53 (biochemical pActivity 4.9); THRB (biochemical pActivity 7.45)
PD230683: MAPT (biochemical pActivity 6.1); TP53 (biochemical pActivity 7.9)
PD226684: MAPT (biochemical pActivity 6.12)
PD226943: MAPT (biochemical pActivity 6.12)
PD233077: MAPT (biochemical pActivity 6.15); POLB (biochemical pActivity 4.25); SMN1 (biochemical pActivity 6.2)
PD231629: MAPT (biochemical pActivity 6.15); SMN1 (biochemical pActivity 6.2)
WAY-314020: MAPT (biochemical pActivity 6.2)
PD231343: MAPT (biochemical pActivity 6.2); FTL (biochemical pActivity 5.25); LMNA (biochemical pActivity 7.6)
PD226744: MAPT (biochemical pActivity 6.2); LMNA (biochemical pActivity 8.49)
PD228671: MAPT (biochemical pActivity 6.2); THRB (biochemical pActivity 6.75)
PD230579: MAPT (biochemical pActivity 6.22); LMNA (biochemical pActivity 6.8)
PD231001: MAPT (biochemical pActivity 6.22); TP53 (biochemical pActivity 4.7); GAA (biochemical pActivity 5.2)
Imdur: MAPT (biochemical pActivity 6.25)
PD233023: MAPT (biochemical pActivity 6.25)
PD234003: MAPT (biochemical pActivity 6.25)
DEOXYGUANOSINE: MAPT (biochemical pActivity 6.3)
Azure A : MAPT (biochemical pActivity 6.37)
PD230084: MAPT (biochemical pActivity 6.4)
PD232698: MAPT (biochemical pActivity 6.4)
ML157 Analog: MAPT (biochemical pActivity 6.4); ALDH1A1 (biochemical pActivity 5.0)
PD228854: MAPT (biochemical pActivity 6.4); HSD17B10 (biochemical pActivity 5.4); KDM4E (biochemical pActivity 5.0)
PD226639: MAPT (biochemical pActivity 6.45)
PD227006: MAPT (biochemical pActivity 6.45)
PD228455: MAPT (biochemical pActivity 6.45)
PD228928: MAPT (biochemical pActivity 6.45)
PD229739: MAPT (biochemical pActivity 6.45)
PD232271: MAPT (biochemical pActivity 6.45)
WAY-329020: MAPT (biochemical pActivity 6.45); AMPC (biochemical pActivity 6.25)
PD227123: MAPT (biochemical pActivity 6.45); RXFP1 (biochemical pActivity 4.4); TGR (biochemical pActivity 5.3)
PD233843: MAPT (biochemical pActivity 6.48)
PD228497: MAPT (biochemical pActivity 6.5)
PD233923: MAPT (biochemical pActivity 6.5)
PD230266: MAPT (biochemical pActivity 6.5); KMT2A (biochemical pActivity 4.55); MEN1 (biochemical pActivity 4.55)
PD233121: MAPT (biochemical pActivity 6.5); LMNA (biochemical pActivity 5.25); AMPC (biochemical pActivity 4.05)
PD230198: MAPT (biochemical pActivity 6.5); LMNA (biochemical pActivity 8.35)
PD225958: MAPT (biochemical pActivity 6.5); TP53 (biochemical pActivity 5.05); LMNA (biochemical pActivity 5.15)
PD233343: MAPT (biochemical pActivity 6.55); NPC1 (biochemical pActivity 5.25); RAB9A (biochemical pActivity 5.45)
PD226280: MAPT (biochemical pActivity 6.55); TP53 (biochemical pActivity 6.8)
